Organism: Escherichia coli K-12
Source: Gene Ontology annotations
Aspect: biological process
Evidence codes: IBA biological aspect of ancestor; IEP expression pattern; IMP mutant phenotype

Genes annotated directly (1):
- mtlD (mannitol-1-phosphate 5-dehydrogenase): acts upstream of or within, IEP PMID:4559737; IMP PMID:4559737 | involved in, IBA

GO term: mannitol catabolic process
The chemical reactions and pathways resulting in the breakdown of mannitol, the alditol derived from D-mannose by reduction of the aldehyde group.
Identifier: GO:0019592
Synonyms: mannitol breakdown; mannitol catabolism; mannitol degradation
Parent terms: is a hexitol catabolic process; is a mannitol metabolic process
